Disease: gastric neuroendocrine neoplasm
Species: Homo sapiens
Database: GenCC gene-disease validity submissions
Identifier: MONDO:0003111

Genes (1):
- ATP4A (ATPase H+/K+ transporting subunit alpha): limited (autosomal recessive, Ambry Genetics)
